RACK1 (Homo sapiens): relations recorded in curated interaction databases

RACK1 interacts with AAK1 (IntAct/BioGRID) [PMID 32707033]; AAR2 (BioGRID) [PMID 28515276]; ABCE1 (BioGRID) [PMID 35271311]; ACAD11 (BioGRID) [PMID 35271311]; ACE2 (BioGRID) [PMID 36057605]; ACHE (IntAct) [PMID 18194455]; ACO2 (BioGRID) [PMID 27684187]; ACTB (IntAct) [PMID 15047060]; ACTC1 (BioGRID) [PMID 30890647]; ACTN2 (IntAct/BioGRID) [PMID 25910212]; ADAR (BioGRID) [PMID 32433965]; ADH1B (IntAct/BioGRID) [PMID 21988832]; ADRB2 (BioGRID) [PMID 23798571, 24561123]; AGO2 (IntAct) [PMID 21525958]; AGR2 (BioGRID) [PMID 30575818]; AGTR1 (BioGRID) [PMID 18088317]; AGTRAP (BioGRID/HPRD) [PMID 11733189]; AHSA1 (BioGRID) [PMID 22504172]; AIMP2 (BioGRID) [PMID 35546148]; AK2 (BioGRID) [PMID 26344197]; ALK (IntAct/BioGRID) [PMID 16105984, 35384245]; ANKRD55 (BioGRID) [PMID 31620119]; ANLN (BioGRID) [PMID 31586073]; ANXA1 (IntAct) [PMID 15047060]; ANXA2 (IntAct/BioGRID) [PMID 15047060, 22939629, 35831314].
RACK1 interacts with ANXA6 (IntAct) [PMID 15047060]; APEH (BioGRID) [PMID 35271311]; AR (BioGRID/HPRD) [PMID 12958311, 17108144, 32814769]; ARAF (BioGRID) [PMID 29777862]; ARF4 (BioGRID) [PMID 26344197]; ARL10 (BioGRID) [PMID 35844135]; ARRDC3 (IntAct/BioGRID) [PMID 32296183]; ASCC1 (BioGRID) [PMID 35271311]; ASCC2 (BioGRID) [PMID 35271311]; ASCC3 (BioGRID) [PMID 35271311]; ATG13 (BioGRID) [PMID 35271311]; ATG14 (BioGRID) [PMID 24166503, 26549445]; ATG16L1 (BioGRID) [PMID 30196744, 37689310]; ATG5 (BioGRID) [PMID 27325703]; ATP5F1A (IntAct) [PMID 15047060]; ATXN2 (BioGRID) [PMID 35271311]; ATXN3 (BioGRID) [PMID 30455355]; AURKB (BioGRID) [PMID 21988832]; BAG1 (BioGRID) [PMID 34428256]; BAP1 (BioGRID) [PMID 35446349]; BARD1 (BioGRID) [PMID 30617304]; BCL2L11 (IntAct/BioGRID) [PMID 18420585]; BECN1 (BioGRID) [PMID 24166503, 26549445]; BGLT3 (BioGRID) [PMID 32347575]; BIRC3 (BioGRID) [PMID 30948266].
RACK1 interacts with BIRC6 (IntAct/BioGRID) [PMID 23414517]; BMI1 (IntAct/BioGRID) [PMID 24457600, 34316702]; BRCA1 (BioGRID) [PMID 22990118, 26831064, 30617304]; BRD4 (BioGRID) [PMID 31239290, 32416067]; BRD7 (BioGRID) [PMID 30940648]; BRIX1 (BioGRID) [PMID 35271311]; BTF3 (BioGRID) [PMID 33644029]; BTRC (BioGRID) [PMID 36199071, 37689310]; BYSL (IntAct/BioGRID) [PMID 32296183, 35271311]; CAB39 (BioGRID) [PMID 26344197]; CAMK4 (IntAct/BioGRID) [PMID 32707033]; CAND1 (IntAct/BioGRID) [PMID 21145461]; CAPRIN1 (BioGRID) [PMID 35271311]; CAPZB (BioGRID) [PMID 35271311]; CBX8 (IntAct/BioGRID) [PMID 21282530]; CCDC124 (BioGRID) [PMID 35271311]; CCNA1 (BIND/BioGRID/HPRD) [PMID 15159402]; CCNF (BioGRID) [PMID 33729478, 36114006]; CD4 (IntAct) [PMID 15047060]; CD81 (BioGRID) [PMID 23463506]; CDC7 (IntAct/BioGRID) [PMID 32707033]; CDH1 (IntAct/BioGRID) [PMID 21685945, 25468996]; CDK2 (BioGRID) [PMID 21319273]; CDK9 (BioGRID) [PMID 26209609, 27684187]; CDKN1A (IntAct/BioGRID/HPRD) [PMID 16169070].
RACK1 interacts with CFTR (IntAct/BioGRID) [PMID 17110338, 26618866, 29924966, 36012204]; CHD3 (BioGRID) [PMID 28977666]; CHD4 (BioGRID) [PMID 28977666]; CHERP (IntAct/BioGRID) [PMID 22365833]; CIC (BioGRID) [PMID 29844126]; CISH (BioGRID) [PMID 18420585]; CIT (BioGRID) [PMID 31586073]; CKMT2 (BioGRID) [PMID 35271311]; CMAS (BioGRID) [PMID 35271311]; CNOT2 (IntAct/BioGRID) [PMID 32296183]; COLEC10 (HPRD) [PMID 16236267]; COP1 (BioGRID) [PMID 37689310]; COPS5 (IntAct/BioGRID) [PMID 18230642, 18624398, 21145461]; CPEB1 (IntAct/BioGRID) [PMID 35140242]; CPSF7 (BioGRID) [PMID 34133714]; CRMP1 (IntAct/BioGRID) [PMID 32296183]; CSF2RB (BioGRID/HPRD) [PMID 10490850]; CSNK2A1 (BioGRID) [PMID 35271311]; CSNK2A2 (BioGRID) [PMID 35271311]; CTBP1 (IntAct) [PMID 31041561]; CTCF (BioGRID) [PMID 30459231, 35271311]; CTNNB1 (BioGRID) [PMID 27684187]; CUL1 (IntAct/BioGRID) [PMID 21145461]; CUL2 (BioGRID) [PMID 18420585]; CUL3 (IntAct/BioGRID) [PMID 21145461, 35563538].
RACK1 interacts with CUL4B (BioGRID) [PMID 28225217]; CUL7 (BioGRID) [PMID 24711643]; CYLD (BioGRID) [PMID 27591049]; DAP (BioGRID) [PMID 35271311]; DARS1 (BioGRID) [PMID 35271311]; DAZAP1 (BioGRID) [PMID 26344197]; DCAF10 (BioGRID) [PMID 37689310]; DCAF11 (BioGRID) [PMID 37689310]; DCAF12 (BioGRID) [PMID 37689310]; DCAF13 (BioGRID) [PMID 37689310]; DCAF15 (BioGRID) [PMID 31452512]; DCAF4 (BioGRID) [PMID 30945288, 37689310]; DCAF7 (BioGRID) [PMID 37689310]; DDRGK1 (BioGRID) [PMID 32807901]; DDX19B (IntAct/BioGRID/HPRD) [PMID 16169070]; DDX24 (BioGRID) [PMID 35864588]; DDX3X (IntAct) [PMID 15047060]; DDX5 (IntAct) [PMID 15047060]; DDX54 (BioGRID) [PMID 35271311]; DDX6 (BioGRID) [PMID 35271311]; DERL1 (BioGRID) [PMID 28137758]; DET1 (BioGRID) [PMID 37689310]; DHRS2 (IntAct) [PMID 15047060]; DHX30 (BioGRID) [PMID 35271311]; DHX57 (BioGRID) [PMID 35271311].
RACK1 interacts with DHX9 (BioGRID) [PMID 35271311]; DIMT1 (BioGRID) [PMID 35271311]; DISC1 (IntAct) [PMID 29961565]; DNAJC2 (BioGRID) [PMID 35271311]; DNAJC21 (BioGRID) [PMID 35271311]; DNM1 (HPRD) [PMID 12359736]; DOT1L (BioGRID) [PMID 35850772]; DRG1 (BioGRID) [PMID 35271311]; DTX3 (BioGRID) [PMID 33403043]; DUX4L9 (IntAct/BioGRID) [PMID 26816005]; DYNC1LI2 (BioGRID) [PMID 22863883]; DYNC2I1 (BioGRID) [PMID 35271311]; DYNLL1 (IntAct/BioGRID) [PMID 18420585, 22863883]; DYRK2 (IntAct/BioGRID) [PMID 32707033]; E2F4 (BioGRID) [PMID 35253629]; EBNA1BP2 (BioGRID) [PMID 35271311]; ECT2 (BioGRID) [PMID 22990118, 31586073]; EED (IntAct/DIP/BioGRID) [PMID 20080539, 37689310]; EEF1A1 (BioGRID) [PMID 26344197]; EEF1B2 (IntAct) [PMID 15047060]; EEF1G (BioGRID) [PMID 34133714]; EEF2 (BioGRID) [PMID 35271311]; EFTUD2 (BioGRID) [PMID 28515276]; EGFR (IntAct) [PMID 23866081]; EIF1AD (BioGRID) [PMID 35271311].
RACK1 interacts with EIF2B2 (BioGRID) [PMID 35271311]; EIF2D (BioGRID) [PMID 35271311]; EIF2S1 (BioGRID) [PMID 35271311]; EIF2S2 (BioGRID) [PMID 35271311]; EIF2S3 (BioGRID) [PMID 35271311]; EIF3A (BioGRID) [PMID 35271311]; EIF3B (IntAct/BioGRID) [PMID 15047060, 35271311]; EIF3C (IntAct/BioGRID) [PMID 15047060, 35271311]; EIF3D (IntAct) [PMID 15047060]; EIF3E (IntAct/BioGRID) [PMID 15047060, 22863883, 35271311]; EIF3F (BioGRID) [PMID 35271311]; EIF3G (BioGRID) [PMID 35271311]; EIF3H (BioGRID) [PMID 35271311]; EIF3I (IntAct/BioGRID) [PMID 15047060, 35271311]; EIF3J (BioGRID) [PMID 35271311]; EIF3K (IntAct/BioGRID) [PMID 15047060, 22863883, 35271311]; EIF3L (BioGRID) [PMID 35271311]; EIF3M (IntAct/BioGRID) [PMID 15047060, 35271311]; EIF4A1 (BioGRID) [PMID 35271311]; EIF4A2 (IntAct) [PMID 15047060]; EIF4E (BioGRID) [PMID 35271311]; EIF4E2 (BioGRID) [PMID 35271311]; EIF5 (BioGRID) [PMID 35271311]; EIF6 (BIND/BioGRID/HPRD) [PMID 14654845]; ELAVL1 (BioGRID) [PMID 26344197].
RACK1 interacts with ELOB (BioGRID) [PMID 17244529]; ELOC (BioGRID) [PMID 17244529, 19855191, 24648344]; EMC9 (BioGRID) [PMID 35271311]; ENO1 (IntAct) [PMID 15047060]; ENY2 (BioGRID) [PMID 35271311]; EP300 (BioGRID) [PMID 27208796, 33742100]; EPAS1 (BioGRID) [PMID 34931765]; EPOR (BIND/BioGRID/HPRD) [PMID 12960323]; ERBB2 (IntAct/BioGRID) [PMID 35384245]; ERCC8 (BioGRID) [PMID 37689310]; ERI1 (BioGRID) [PMID 35271311]; ESR1 (IntAct/BioGRID) [PMID 20348541, 31527615]; ESR2 (IntAct) [PMID 21182203]; ESS2 (IntAct/BioGRID) [PMID 22365833]; EXOSC10 (BioGRID) [PMID 35271311]; EXOSC2 (BioGRID) [PMID 35271311]; EXOSC3 (BioGRID) [PMID 35271311]; EXOSC7 (BioGRID) [PMID 35271311]; EZH2 (BioGRID) [PMID 24457600, 36517590]; FANCD2 (BioGRID) [PMID 31180492]; FARSB (IntAct) [PMID 15047060]; FAU (IntAct/BioGRID) [PMID 25901680, 29143818, 35271311]; FBP1 (BioGRID) [PMID 32041737]; FBXO17 (BioGRID) [PMID 27956528]; FBXO6 (BioGRID) [PMID 22268729].
RACK1 interacts with FBXO7 (BioGRID) [PMID 27503909]; FBXW2 (IntAct/BioGRID) [PMID 23651062]; FBXW7 (BioGRID) [PMID 21860413, 33658012]; FEM1B (BioGRID) [PMID 19855191]; FGD5 (BioGRID) [PMID 33762435]; FLT1 (IntAct/BioGRID) [PMID 35384245]; FLT3 (IntAct/BioGRID) [PMID 35384245]; FN1 (BioGRID) [PMID 19738201]; FNDC3A (BioGRID) [PMID 32963011]; FOCAD (BioGRID) [PMID 35271311]; FOXO1 (BioGRID) [PMID 36964488]; FTSJ3 (BioGRID) [PMID 35271311]; FUBP1 (BioGRID) [PMID 26344197]; FXR1 (BioGRID) [PMID 35271311]; FXR2 (BioGRID) [PMID 35271311]; FYN (BioGRID/HPRD) [PMID 11943848, 12524444]; FZR1 (BioGRID) [PMID 33306668]; G3BP1 (BioGRID) [PMID 35271311]; G3BP2 (BioGRID) [PMID 35271311]; GABRB3 (HPRD) [PMID 14724252]; GAK (BioGRID) [PMID 35271311]; GAN (BioGRID) [PMID 26460568]; GAPDH (IntAct) [PMID 15047060]; GATA4 (BioGRID) [PMID 27208796]; GGN (IntAct/BioGRID) [PMID 32296183].
RACK1 interacts with GLI1 (BioGRID) [PMID 26603838]; GNAI2 (IntAct) [PMID 15047060]; GNB1 (BioGRID/HPRD) [PMID 12359736, 18596232, 19917775, 22065575]; GNB2 (BioGRID) [PMID 37689310]; GNG2 (BioGRID/HPRD) [PMID 7782277, 19917775, 22065575]; GNL1 (BioGRID) [PMID 35271311]; GNL2 (BioGRID) [PMID 35271311]; GNL3 (BioGRID) [PMID 35271311]; GOLM1 (IntAct/BioGRID/HPRD) [PMID 16169070]; GPBP1 (IntAct/BioGRID) [PMID 32296183]; GPC1 (BioGRID) [PMID 27576135]; GRAP2 (BIND/BioGRID/HPRD) [PMID 10820259]; GRIN2B (BioGRID/HPRD) [PMID 12524444]; GRWD1 (BioGRID) [PMID 29991511]; GSPT1 (BioGRID) [PMID 35271311]; GTPBP4 (BioGRID) [PMID 35271311]; H1-10 (BioGRID) [PMID 35271311]; H2BC10 (IntAct) [PMID 15047060]; H2BC4 (IntAct) [PMID 15047060]; H2BC6 (IntAct) [PMID 15047060]; H2BC7 (IntAct) [PMID 15047060]; H2BC8 (IntAct) [PMID 15047060]; H3C1 (BioGRID) [PMID 20410295]; H3C10 (BioGRID) [PMID 20410295]; H3C11 (BioGRID) [PMID 20410295].
RACK1 interacts with H3C12 (BioGRID) [PMID 20410295]; H3C2 (BioGRID) [PMID 20410295]; H3C3 (BioGRID) [PMID 20410295]; H3C4 (BioGRID) [PMID 20410295]; H3C6 (BioGRID) [PMID 20410295]; H3C7 (BioGRID) [PMID 20410295]; H3C8 (BioGRID) [PMID 20410295]; H4C1 (BioGRID) [PMID 20410295]; H4C11 (BioGRID) [PMID 20410295]; H4C12 (BioGRID) [PMID 20410295]; H4C13 (BioGRID) [PMID 20410295]; H4C14 (BioGRID) [PMID 20410295]; H4C15 (BioGRID) [PMID 20410295]; H4C16 (BioGRID) [PMID 20410295]; H4C2 (BioGRID) [PMID 20410295]; H4C3 (BioGRID) [PMID 20410295]; H4C4 (BioGRID) [PMID 20410295]; H4C5 (BioGRID) [PMID 20410295]; H4C6 (BioGRID) [PMID 20410295]; H4C8 (BioGRID) [PMID 20410295]; H4C9 (BioGRID) [PMID 20410295]; HABP4 (BIND/BioGRID/HPRD) [PMID 14699138, 16455055]; HDAC6 (BioGRID) [PMID 35676659]; HDLBP (BioGRID) [PMID 35271311, 36244648]; HECTD1 (BioGRID) [PMID 33711283].
RACK1 interacts with HELZ (IntAct/BioGRID) [PMID 26186194, 28514442, 33961781, 35271311]; HERC5 (BioGRID) [PMID 35271311]; HIF1A (BioGRID) [PMID 17244529, 17875644, 19251694, 23722539, 24648344, 25204544 and 2 more]; HMGB2 (BioGRID) [PMID 35271311]; HNF1A (BIND) [PMID 14988562]; HNF4A (BIND) [PMID 14988562]; HNRNPA1 (IntAct/BioGRID) [PMID 15047060, 25324306]; HNRNPA2B1 (IntAct) [PMID 15047060]; HNRNPD (IntAct/BioGRID) [PMID 15047060, 26318153]; HNRNPH1 (IntAct) [PMID 15047060]; HNRNPH2 (IntAct/BioGRID) [PMID 22365833]; HSD17B4 (BioGRID) [PMID 22939629]; HSF1 (BioGRID) [PMID 36339263]; HSP90AA1 (IntAct) [PMID 15047060]; HSP90AB1 (IntAct) [PMID 15047060]; HSP90B1 (BioGRID) [PMID 22939629]; HSPA1A (BioGRID) [PMID 32687490]; HSPA1B (BioGRID) [PMID 32687490]; HSPA7 (BioGRID) [PMID 32687490]; HSPA8 (IntAct/BioGRID) [PMID 15047060, 27684187]; HSPA9 (BioGRID) [PMID 26344197]; HSPD1 (IntAct) [PMID 15047060]; HUWE1 (BioGRID) [PMID 25147182]; IARS1 (BioGRID) [PMID 35271311]; IFI16 (IntAct/BioGRID) [PMID 25665578].
RACK1 interacts with IFNAR1 (BioGRID/HPRD) [PMID 11301323, 12960323]; IFNAR2 (BIND/IntAct/BioGRID/HPRD) [PMID 11046044, 11301323, 12960323]; IGF1R (BIND/IntAct/BioGRID/HPRD) [PMID 11884618, 11964397, 20871634, 27684187, 35384245]; IGF2BP3 (BioGRID) [PMID 35031058, 35271311]; IK (IntAct/BioGRID) [PMID 22365833]; IKBKG (IntAct) [PMID 14743216]; IL17A (HPRD) [PMID 9367539]; IL2RB (BIND/BioGRID/HPRD) [PMID 12960323]; IL4R (BIND/BioGRID/HPRD) [PMID 12960323]; IL7R (BioGRID) [PMID 23151878]; ILF2 (BioGRID) [PMID 35271311]; ILF3 (BioGRID) [PMID 35271311]; INCA1 (IntAct) [PMID 21750715]; INO80 (BioGRID) [PMID 35271311]; INS (BioGRID) [PMID 32457219]; INSIG1 (BioGRID) [PMID 32322062]; INSIG2 (BioGRID) [PMID 32322062]; INSR (BioGRID/HPRD) [PMID 11964397, 16382134]; ISG15 (BioGRID) [PMID 16009940]; ISG20L2 (BioGRID) [PMID 35271311]; ITFG1 (BioGRID) [PMID 25437307]; ITGB1 (BIND/BioGRID/HPRD) [PMID 9442085, 11884618, 12435334, 15611085]; ITGB2 (BioGRID/HPRD) [PMID 9442085]; ITGB5 (HPRD) [PMID 9442085]; ITGB7 (HPRD) [PMID 9765275].
RACK1 interacts with JAK1 (BIND/BioGRID/HPRD) [PMID 12960323, 22558273]; JUN (IntAct/BioGRID) [PMID 21860413, 25609649]; KATNB1 (BioGRID) [PMID 37689310]; KCNA5 (BioGRID) [PMID 22547057]; KCNAB1 (BioGRID) [PMID 22547057]; KIF14 (BioGRID) [PMID 31586073]; KIF20A (BioGRID) [PMID 31586073]; KPNB1 (IntAct) [PMID 15047060]; KRAS (BioGRID) [PMID 27684187]; KRT17 (BioGRID) [PMID 29859926]; KRTCAP2 (BioGRID) [PMID 35271311]; KTN1 (BioGRID) [PMID 35271311]; L1TD1 (IntAct) [PMID 25702638]; LARP1 (BioGRID) [PMID 35271311]; LARP4 (IntAct/BioGRID) [PMID 26186194, 28514442, 33961781, 35271311]; LARP4B (IntAct/BioGRID) [PMID 12388589, 21988832, 25416956, 26186194, 28514442, 32296183 and 3 more]; LARS1 (BioGRID) [PMID 27684187]; LAS1L (BioGRID) [PMID 35271311]; LCK (IntAct) [PMID 15047060]; LMTK3 (IntAct/BioGRID) [PMID 35384245]; LRP12 (IntAct/HPRD) [PMID 12809483]; LRPPRC (IntAct) [PMID 15047060]; LRRC47 (BioGRID) [PMID 35271311]; LRRC59 (BioGRID) [PMID 32788342]; LRRK2 (IntAct) [PMID 24725412, 31046837].
RACK1 interacts with LSM12 (BioGRID) [PMID 26344197]; LTK (IntAct/BioGRID) [PMID 35384245]; LTV1 (BioGRID) [PMID 35271311]; LYAR (BioGRID) [PMID 35271311]; LYN (IntAct) [PMID 23866081]; MALAT1 (BioGRID) [PMID 28973437]; MAP2K1 (BioGRID) [PMID 27684187]; MAP2K2 (IntAct/BioGRID) [PMID 32707033]; MAP2K3 (IntAct/BioGRID) [PMID 31980649]; MAP2K6 (BioGRID) [PMID 26038599]; MAP3K4 (BioGRID) [PMID 36038948]; MAP3K7 (IntAct/BioGRID) [PMID 26038599, 32707033]; MAP7D1 (BioGRID) [PMID 35271311]; MAPK14 (IntAct/BioGRID) [PMID 32707033]; MAPK6 (IntAct/BioGRID) [PMID 21900206]; MAPK8 (BIND) [PMID 16061178]; MAPK9 (BIND) [PMID 16061178]; MAPKAP1 (IntAct) [PMID 21376236]; MAPT (IntAct) [PMID 26269332, 35063084]; MARS1 (BioGRID) [PMID 35271311]; MAVS (BioGRID) [PMID 30527812]; MCM2 (BioGRID) [PMID 25963833]; MCPH1 (BioGRID) [PMID 29150431]; MDC1 (BioGRID) [PMID 22990118]; MEN1 (BioGRID) [PMID 35850772].
RACK1 interacts with MEPCE (BioGRID) [PMID 35271311]; METAP2 (BioGRID) [PMID 35271311]; METTL14 (IntAct/BioGRID) [PMID 29507755]; MID1 (BioGRID) [PMID 18172692]; MIX23 (BioGRID) [PMID 26344197]; MKI67 (IntAct/BioGRID) [PMID 26186194, 28514442, 33961781]; MKRN2 (IntAct/BioGRID) [PMID 25416956, 32296183]; MLEC (BioGRID) [PMID 35271311]; MME (IntAct) [PMID 15047060]; MNDA (IntAct/BioGRID) [PMID 25665578]; MRPL47 (BioGRID) [PMID 35271311]; MTDH (BioGRID) [PMID 35271311]; MTNR1A (IntAct/BioGRID) [PMID 26514267]; MTOR (IntAct) [PMID 21376236]; MUSK (IntAct/BioGRID) [PMID 35384245]; MYC (BioGRID) [PMID 29467282, 35013218, 36424410]; MYCN (BioGRID) [PMID 35013218]; MYL12A (IntAct) [PMID 15047060]; MYL6 (IntAct) [PMID 15047060]; MYLK2 (IntAct/BioGRID) [PMID 32707033]; MYLK4 (IntAct/BioGRID) [PMID 32707033]; NAA40 (BioGRID) [PMID 33916271]; NANOG (BioGRID) [PMID 30809310]; NBR1 (BioGRID) [PMID 33545068]; NCAPH (BioGRID) [PMID 35271311].
RACK1 interacts with NCBP1 (IntAct) [PMID 32960270]; NCBP2 (IntAct) [PMID 32960270]; NCL (IntAct/BioGRID) [PMID 15047060, 35271311]; NDN (IntAct/BioGRID) [PMID 32529326]; NEK4 (IntAct/BioGRID) [PMID 25798074, 32707033]; NFATC1 (HPRD) [PMID 12521306]; NFKB1 (IntAct) [PMID 25609649]; NFX1 (BioGRID) [PMID 31059266]; NGB (BioGRID) [PMID 31405213]; NHERF1 (BioGRID) [PMID 11956211]; NIM1K (IntAct/BioGRID) [PMID 32707033]; NINL (BioGRID) [PMID 26485645]; NKRF (BioGRID) [PMID 35271311]; NLE1 (BioGRID) [PMID 37689310]; NOB1 (BioGRID) [PMID 35271311]; NOL7 (BioGRID) [PMID 35271311]; NOMO3 (BioGRID) [PMID 35271311]; NOP16 (BioGRID) [PMID 35271311]; NPM1 (IntAct/BioGRID) [PMID 15047060, 26496610]; NR2C2 (BioGRID) [PMID 30463901]; NR3C1 (BioGRID) [PMID 15955845]; NSMAF (BIND/BioGRID/HPRD) [PMID 12391233]; NTRK1 (BioGRID) [PMID 25921289]; NUFIP2 (BioGRID) [PMID 35271311]; NUP43 (BioGRID) [PMID 37689310].
RACK1 interacts with NUPR1 (BioGRID) [PMID 32780723]; OBSL1 (BioGRID) [PMID 24711643]; OLA1 (BioGRID) [PMID 30617304]; OTUB1 (BioGRID) [PMID 18954305]; PA2G4 (BioGRID) [PMID 35271311]; PABPC1 (BioGRID/HPRD) [PMID 12388589, 35271311]; PABPC4 (BioGRID) [PMID 35271311]; PAFAH1B1 (BioGRID) [PMID 37689310]; PAG1 (IntAct) [PMID 23866081]; PAK4 (IntAct) [PMID 29100370]; PAK6 (IntAct/BioGRID) [PMID 32707033]; PARK7 (IntAct) [PMID 24947010]; PAXIP1 (BioGRID) [PMID 22990118]; PCBP1 (BioGRID) [PMID 26344197, 35102251]; PCBP2 (BioGRID) [PMID 26344197]; PCDH7 (BioGRID) [PMID 36762613]; PCNA (IntAct) [PMID 26030842]; PDCD4 (BioGRID) [PMID 35271311]; PDE4D (BIND/BioGRID/HPRD) [PMID 10329691, 11516626, 12193273, 19372219]; PELP1 (BioGRID) [PMID 35271311]; PHB1 (IntAct/BioGRID) [PMID 15047060, 27025967]; PIAS2 (IntAct) [PMID 22210188]; PIH1D1 (BioGRID) [PMID 28515276]; PIK3C3 (BioGRID) [PMID 24166503, 26549445]; PIK3R1 (BioGRID) [PMID 11964397, 26839216].
RACK1 interacts with PIK3R4 (BioGRID) [PMID 24166503, 26549445]; PINK1 (BioGRID) [PMID 31300519]; PIR (BioGRID) [PMID 26344197]; PLCG1 (BioGRID/HPRD) [PMID 8290562]; PLD6 (BioGRID) [PMID 35007762]; PLEC (HPRD) [PMID 14966116]; PLEKHA4 (BioGRID) [PMID 31091453]; PLK1 (IntAct/BioGRID) [PMID 32707033]; PNO1 (BioGRID) [PMID 35271311]; POC1B (BioGRID) [PMID 37689310]; POP1 (BioGRID) [PMID 35271311]; POP7 (BioGRID) [PMID 35271311]; PPAN (BioGRID) [PMID 35271311]; PPID (IntAct/BioGRID) [PMID 21146485]; PPP1CC (BioGRID) [PMID 30344098]; PPP2CA (BioGRID) [PMID 27956528]; PPP2R1A (BioGRID) [PMID 18172692]; PPP5C (IntAct/BioGRID) [PMID 28330616]; PPTC7 (IntAct/BioGRID) [PMID 28330616]; PRC1 (BioGRID) [PMID 31586073]; PRKAA1 (BioGRID) [PMID 24166503, 26549445]; PRKAB2 (IntAct/BioGRID) [PMID 19616115, 24625528]; PRKACG (IntAct/BioGRID) [PMID 32707033]; PRKAR2A (BioGRID) [PMID 24333668]; PRKCA (BioGRID/HPRD) [PMID 12435334].
RACK1 interacts with PRKCB (IntAct/BioGRID/HPRD) [PMID 10480917, 18596232, 23866081, 24681954]; PRKCD (BIND/HPRD) [PMID 11884618, 14966116]; PRKCE (BioGRID/HPRD) [PMID 11956211]; PRKCZ (IntAct/BioGRID) [PMID 32707033]; PRKD1 (BIND/HPRD) [PMID 11884618]; PRKN (BioGRID) [PMID 32929329, 35256949, 35509820]; PRPF3 (BioGRID) [PMID 35271311]; PRPF31 (IntAct/BioGRID) [PMID 22365833]; PRPF8 (BioGRID) [PMID 28515276]; PRRC2A (BioGRID) [PMID 35271311]; PRRC2B (BioGRID) [PMID 35271311]; PRRC2C (BioGRID) [PMID 35271311]; PSPC1 (BioGRID) [PMID 35271311]; PTEN (BioGRID) [PMID 18307411]; PTN (IntAct/BioGRID/HPRD) [PMID 16169070]; PTOV1 (BioGRID) [PMID 23455324]; PTPN11 (BioGRID) [PMID 11964397]; PTPRM (BioGRID/HPRD) [PMID 11278757, 11801604]; PYHIN1 (BioGRID) [PMID 28077445]; QARS1 (BioGRID) [PMID 35271311]; RAB40B (BioGRID) [PMID 33999101]; RAF1 (IntAct/BioGRID/HPRD) [PMID 7782277, 36244648, 37045861]; RAN (IntAct) [PMID 15047060]; RARA (BioGRID) [PMID 26496610]; RASA1 (BIND/BioGRID/HPRD) [PMID 11350068].
RACK1 interacts with RASA3 (BioGRID/HPRD) [PMID 11350068]; RB1 (BIND/BioGRID/HPRD) [PMID 12761493]; RBBP4 (BioGRID) [PMID 37689310]; RBBP7 (BioGRID) [PMID 37689310]; RBM28 (BioGRID) [PMID 35271311]; RBM39 (BioGRID) [PMID 28302793, 35271311]; RBM42 (BioGRID) [PMID 35271311]; RBM8A (BioGRID) [PMID 35271311]; RC3H1 (BioGRID) [PMID 23663784, 30209976]; RC3H2 (BioGRID) [PMID 23663784, 30209976]; RECQL4 (BioGRID) [PMID 29229926]; RFC5 (BioGRID) [PMID 35271311]; RHBDF1 (BioGRID) [PMID 24648344]; RHOA (BioGRID) [PMID 21988832]; RICTOR (IntAct) [PMID 21376236]; RIGI (BioGRID) [PMID 32513696]; RIN3 (IntAct/BioGRID) [PMID 32552912]; RIOK1 (BioGRID) [PMID 21081503, 35271311]; RIOK3 (BioGRID) [PMID 26186194, 33961781, 35271311]; RIPK4 (IntAct/BioGRID) [PMID 32707033]; RNF181 (BioGRID) [PMID 29511261]; RNF185 (BioGRID) [PMID 17558393]; RNF2 (BioGRID) [PMID 24457600]; RNF8 (BioGRID) [PMID 35831895]; RPL10 (IntAct/BioGRID) [PMID 26496610, 35271311].
RACK1 interacts with RPL10A (IntAct/BioGRID) [PMID 25901680, 29143818, 35271311]; RPL10L (IntAct) [PMID 25901680, 29143818]; RPL11 (IntAct/BioGRID) [PMID 15047060, 25901680, 29143818, 35271311]; RPL12 (BioGRID) [PMID 26344197, 35271311]; RPL13 (IntAct/BioGRID) [PMID 22939629, 25901680, 29143818, 35271311]; RPL13A (IntAct/BioGRID) [PMID 25901680, 29143818, 35271311]; RPL14 (IntAct/BioGRID) [PMID 25901680, 29143818, 35271311]; RPL15 (IntAct/BioGRID) [PMID 22939629, 25901680, 29143818, 35271311]; RPL17 (IntAct/BioGRID) [PMID 25901680, 29143818, 35271311]; RPL18 (IntAct/BioGRID) [PMID 15047060, 25901680, 29143818, 35271311]; RPL18A (IntAct) [PMID 25901680, 29143818]; RPL19 (IntAct/BioGRID) [PMID 22939629, 25901680, 29143818, 35271311]; RPL21 (IntAct/BioGRID) [PMID 22939629, 25901680, 29143818, 35271311]; RPL22 (IntAct/BioGRID) [PMID 15047060, 25901680, 29143818, 35271311]; RPL23 (IntAct) [PMID 25901680, 29143818]; RPL23A (IntAct/BioGRID) [PMID 25901680, 29143818, 35271311]; RPL24 (IntAct/BioGRID) [PMID 25901680, 29143818, 35271311]; RPL26 (IntAct) [PMID 21376236, 25901680, 29143818]; RPL26L1 (BioGRID) [PMID 35271311]; RPL27 (IntAct/BioGRID) [PMID 25901680, 29143818, 35271311]; RPL27A (IntAct/BioGRID) [PMID 22939629, 25901680, 29143818, 35271311]; RPL28 (IntAct/BioGRID) [PMID 25901680, 29143818, 35271311]; RPL29 (IntAct) [PMID 25901680, 29143818]; RPL3 (IntAct/BioGRID) [PMID 25901680, 29143818, 35271311]; RPL30 (IntAct) [PMID 25901680, 29143818].
RACK1 interacts with RPL31 (IntAct/BioGRID) [PMID 25901680, 29143818, 35271311]; RPL32 (IntAct) [PMID 25901680, 29143818]; RPL34 (IntAct/BioGRID) [PMID 25901680, 29143818, 35271311]; RPL35 (IntAct/BioGRID) [PMID 25901680, 29143818, 35271311]; RPL35A (IntAct) [PMID 25901680, 29143818]; RPL36 (IntAct/BioGRID) [PMID 25901680, 29143818, 35271311]; RPL36A (IntAct) [PMID 25901680, 29143818]; RPL37 (IntAct) [PMID 25901680, 29143818]; RPL37A (IntAct/BioGRID) [PMID 22939629, 25901680, 29143818, 35271311]; RPL38 (IntAct/BioGRID) [PMID 25901680, 29143818, 35271311]; RPL39 (IntAct) [PMID 25901680, 29143818]; RPL4 (IntAct/BioGRID) [PMID 22939629, 25901680, 29143818, 35271311]; RPL41 (IntAct) [PMID 25901680, 29143818]; RPL5 (IntAct/BioGRID) [PMID 25901680, 26344197, 29143818, 35271311]; RPL6 (IntAct/BioGRID) [PMID 25901680, 29143818, 35271311]; RPL7 (IntAct/BioGRID) [PMID 15047060, 21376236, 25901680, 26344197, 29143818, 35271311]; RPL7A (IntAct/BioGRID) [PMID 15047060, 22939629, 25901680, 29143818, 35271311]; RPL8 (IntAct/BioGRID) [PMID 25901680, 29143818, 35271311]; RPL9 (IntAct/BioGRID) [PMID 25901680, 29143818, 35271311]; RPL9P7 (IntAct/BioGRID) [PMID 25901680, 29143818, 35271311]; RPL9P8 (IntAct/BioGRID) [PMID 25901680, 29143818, 35271311]; RPLP0 (IntAct/BioGRID) [PMID 15047060, 26344197, 35271311]; RPLP1 (IntAct/BioGRID) [PMID 15047060, 35271311]; RPLP2 (BioGRID) [PMID 35271311]; RPN1 (BioGRID) [PMID 35271311].
RACK1 interacts with RPP40 (BioGRID) [PMID 35271311]; RPS10 (IntAct/BioGRID) [PMID 15047060, 25901680, 29143818, 35271311]; RPS11 (IntAct/BioGRID) [PMID 25901680, 29143818, 35271311]; RPS12 (IntAct/BioGRID) [PMID 15047060, 22863883, 27184079, 29143818, 35271311]; RPS13 (IntAct/BioGRID) [PMID 15047060, 22863883, 25901680, 29143818, 35271311]; RPS14 (IntAct/BioGRID) [PMID 25901680, 29143818, 35271311]; RPS15 (IntAct/BioGRID) [PMID 25901680, 29143818, 35271311]; RPS15A (IntAct/BioGRID) [PMID 25901680, 29143818, 35271311]; RPS16 (IntAct/BioGRID) [PMID 22863883, 25901680, 29143818, 35271311]; RPS17 (IntAct) [PMID 25901680, 29143818]; RPS18 (IntAct/BioGRID) [PMID 15047060, 22863883, 25901680, 29143818, 35271311]; RPS19 (IntAct/BioGRID) [PMID 15047060, 25901680, 29143818, 35271311]; RPS2 (IntAct/BioGRID) [PMID 22939629, 25901680, 29143818, 35271311]; RPS20 (IntAct/BioGRID) [PMID 22863883, 25901680, 29143818, 35271311]; RPS21 (IntAct/BioGRID) [PMID 22863883, 25901680, 29143818, 35271311]; RPS23 (IntAct/BioGRID) [PMID 25901680, 29143818, 35271311]; RPS24 (IntAct/BioGRID) [PMID 15047060, 25901680, 29143818, 35271311]; RPS25 (IntAct/BioGRID) [PMID 22939629, 25901680, 29143818, 35271311]; RPS26 (IntAct/BioGRID) [PMID 25901680, 29143818, 35271311]; RPS27 (IntAct/BioGRID) [PMID 22863883, 25901680, 29143818]; RPS27A (IntAct) [PMID 25901680, 29143818]; RPS27L (BioGRID) [PMID 22863883, 22939629, 35271311]; RPS28 (IntAct/BioGRID) [PMID 25901680, 29143818, 35271311]; RPS29 (IntAct) [PMID 25901680, 29143818]; RPS3 (IntAct/BioGRID) [PMID 21525958, 22863883, 25901680, 29143818, 35271311].
RACK1 interacts with RPS3A (IntAct/BioGRID) [PMID 15047060, 22863883, 25901680, 26344197, 29143818, 35271311]; RPS4X (IntAct/BioGRID) [PMID 15047060, 25901680, 29143818, 35271311]; RPS5 (IntAct/BioGRID) [PMID 22863883, 25901680, 29143818, 35271311]; RPS6 (IntAct/BioGRID) [PMID 23455324, 25901680, 29143818, 35271311]; RPS7 (IntAct/BioGRID) [PMID 15047060, 25901680, 29143818, 35271311]; RPS8 (IntAct/BioGRID) [PMID 15047060, 22863883, 25901680, 29143818, 35271311]; RPS9 (IntAct/BioGRID) [PMID 15047060, 22863883, 25901680, 29143818, 35271311]; RPSA (IntAct/BioGRID) [PMID 15047060, 22863883, 25901680, 29143818, 35271311]; RRBP1 (BioGRID) [PMID 35271311]; RRP1 (BioGRID) [PMID 35271311]; RRP1B (BioGRID) [PMID 35271311]; RSBN1 (BioGRID) [PMID 35271311]; RSBN1L (BioGRID) [PMID 35271311]; RSC1A1 (BioGRID) [PMID 27555600]; SAP25 (BioGRID) [PMID 16449650]; SAR1B (BioGRID) [PMID 35844135]; SAT1 (BioGRID) [PMID 17875644]; SDAD1 (BioGRID) [PMID 35271311]; SEC61A1 (BioGRID) [PMID 35271311]; SEC61B (BioGRID) [PMID 35271311]; SEC61G (BioGRID) [PMID 35271311]; SERBP1 (BioGRID) [PMID 28267599, 35271311]; SFN (BioGRID) [PMID 17361185]; SGTB (IntAct/BioGRID) [PMID 26496610]; SIK3 (IntAct/BioGRID) [PMID 32707033].
RACK1 interacts with SIRT7 (BioGRID) [PMID 22586326]; SKI (BioGRID) [PMID 25670202]; SLC16A11 (IntAct) [PMID 28666119]; SLC25A6 (IntAct) [PMID 16169070]; SLC27A6 (BioGRID/HPRD) [PMID 16169070]; SLC5A5 (BioGRID) [PMID 31672844]; SLC6A3 (BIND/HPRD) [PMID 15202772]; SLC9A5 (BioGRID) [PMID 16920332]; SLFN11 (BioGRID) [PMID 33863777]; SMARCA2 (BioGRID) [PMID 31753913]; SMPD3 (IntAct/DIP/BioGRID) [PMID 20080539]; SMU1 (BioGRID) [PMID 37689310]; SMURF1 (BioGRID) [PMID 34662580]; SNCA (BioGRID) [PMID 36634849]; SNRNP40 (BioGRID) [PMID 37689310]; SNRNP70 (BioGRID) [PMID 29802200]; SNRPA (BioGRID) [PMID 34133714]; SNW1 (BioGRID) [PMID 34133714]; SOX2 (BioGRID) [PMID 34732716]; SPG11 (IntAct) [PMID 36096339]; SPOP (BioGRID) [PMID 32905556]; SPRTN (BioGRID) [PMID 33567341]; SRC (BioGRID/HPRD) [PMID 9584165, 11964397, 18596232, 35831314]; SREK1 (BioGRID/HPRD) [PMID 14559993]; SRP19 (BioGRID) [PMID 35271311].
RACK1 interacts with SRP68 (BioGRID) [PMID 35271311]; SRP72 (BioGRID) [PMID 35271311]; SRP9 (BioGRID) [PMID 35271311]; SRPK1 (BioGRID) [PMID 35271311]; SRPK2 (IntAct/BioGRID) [PMID 32707033]; SSR3 (BioGRID) [PMID 35271311]; SSRP1 (IntAct) [PMID 15047060]; ST7 (BioGRID/HPRD) [PMID 12809483]; STAT1 (BIND/BioGRID/HPRD) [PMID 11301323, 12960323]; STAT3 (HPRD) [PMID 16382134]; STAU1 (BioGRID) [PMID 23125841, 35271311, 36232890]; STAU2 (BioGRID) [PMID 35271311]; STIP1 (BioGRID) [PMID 33239621]; STYK1 (BioGRID) [PMID 31696776]; SUZ12 (BioGRID) [PMID 24457600]; SYK (IntAct/BioGRID) [PMID 32707033]; SYN2 (BioGRID) [PMID 22558273]; SYNCRIP (BioGRID) [PMID 22863883]; SYT1 (HPRD) [PMID 1326322]; SYVN1 (BioGRID) [PMID 32888949]; TAF1 (BIND) [PMID 12808131]; TAF10 (BIND) [PMID 16061178]; TAGLN (IntAct) [PMID 32774160]; TAL1 (BIND) [PMID 16061178]; TARDBP (BioGRID) [PMID 20020773, 24825905].
RACK1 interacts with TBXA2R (BioGRID) [PMID 18088317]; TEFM (BioGRID) [PMID 35271311]; TENM1 (BioGRID) [PMID 25648896]; TEX10 (BioGRID) [PMID 35271311]; TGFB1 (BioGRID) [PMID 27684187]; TIAL1 (BioGRID) [PMID 22939629]; TLE2 (BioGRID) [PMID 37689310]; TLE3 (BioGRID) [PMID 37689310]; TMEM131 (BioGRID) [PMID 32296183]; TNF (IntAct/DIP) [PMID 20080539]; TNFRSF11A (BioGRID) [PMID 26038599]; TNFRSF1A (BIND/DIP/HPRD) [PMID 12391233, 20080539]; TNIP2 (BioGRID) [PMID 27609421]; TNPO1 (IntAct) [PMID 15047060]; TNRC6C (IntAct/BioGRID) [PMID 26186194, 28514442, 33961781, 35271311]; TOMM20 (IntAct) [PMID 18420585]; TOP2A (BioGRID) [PMID 35271311]; TP53 (BioGRID) [PMID 32807901]; TP53BP1 (BioGRID) [PMID 22990118]; TP53INP2 (BioGRID) [PMID 35271311]; TP63 (IntAct/BioGRID) [PMID 12692135, 15467455]; TP73 (BIND/BioGRID/HPRD) [PMID 12761493]; TPT1 (IntAct/BioGRID) [PMID 27607350, 35271311]; TRAF2 (BioGRID) [PMID 26038599]; TRAF6 (BioGRID) [PMID 26038599].
RACK1 interacts with TRIM23 (BioGRID) [PMID 35844135]; TRIM26 (BioGRID) [PMID 33869196]; TRIM28 (BioGRID) [PMID 29955894, 32068487]; TRIM31 (BioGRID) [PMID 34650049]; TRIM33 (BioGRID) [PMID 31753913]; TRIM37 (BioGRID) [PMID 33194618]; TRIM45 (BioGRID) [PMID 24681954]; TRIM67 (BioGRID) [PMID 36215168]; TRIP4 (BioGRID) [PMID 27684187, 35271311]; TRMT1L (BioGRID) [PMID 35271311]; TSC22D4 (IntAct/BioGRID/HPRD) [PMID 16189514]; TSR1 (BioGRID) [PMID 35271311]; TUBA1A (IntAct) [PMID 15047060]; TUBB (IntAct/HPRD) [PMID 12884273, 15047060]; TUBG1 (BioGRID) [PMID 30617304]; TXNIP (BioGRID) [PMID 29378950]; TYK2 (BIND/BioGRID/HPRD) [PMID 12960323]; U2AF2 (BioGRID) [PMID 26641092]; UBA52 (IntAct) [PMID 25901680, 29143818]; UBB (IntAct) [PMID 15047060]; UBE2L6 (BioGRID) [PMID 27684187]; UBE2M (BioGRID) [PMID 28581483]; UBE2O (BioGRID) [PMID 36273042]; UBE2T (BioGRID) [PMID 26344197]; UBL4A (BioGRID) [PMID 23246001].
RACK1 interacts with UFL1 (BioGRID) [PMID 32807901, 35271311]; ULK3 (IntAct/BioGRID) [PMID 32707033]; UNK (BioGRID) [PMID 25737280]; USP10 (IntAct/BioGRID) [PMID 32296183, 34133714, 35271311]; USP11 (BioGRID) [PMID 32703400]; USP16 (BioGRID) [PMID 35271311]; USP40 (BioGRID) [PMID 35605301]; USP41P (BioGRID) [PMID 34790772]; USP54 (IntAct/BioGRID) [PMID 32296183]; VCAM1 (IntAct/BioGRID) [PMID 19738201, 22623428]; VCAN (BioGRID) [PMID 35271311]; VCL (BIND) [PMID 15163412]; VDAC1 (IntAct) [PMID 15047060]; VDAC2 (IntAct) [PMID 15047060]; VDAC3 (IntAct) [PMID 15047060]; VHL (IntAct/BioGRID) [PMID 20871634]; VIM (IntAct) [PMID 15047060]; VPS37C (BioGRID) [PMID 33961781]; WDR5 (BioGRID) [PMID 33022573, 37689310]; WDR53 (BioGRID) [PMID 37689310]; WDR76 (BioGRID) [PMID 25817432, 31353912]; WDR82 (BioGRID) [PMID 37689310]; WDR83 (IntAct/BioGRID) [PMID 22365833]; WDTC1 (BioGRID) [PMID 37689310]; WIPI1 (IntAct/BioGRID) [PMID 26186194, 28514442, 33961781].
RACK1 interacts with WSB2 (BioGRID) [PMID 37689310]; WWP2 (BioGRID) [PMID 25071155, 31048545]; YAP1 (BioGRID) [PMID 27684187]; YBX1 (IntAct) [PMID 15047060]; YBX3 (BioGRID) [PMID 35271311]; YTHDF1 (BioGRID) [PMID 34133714]; ZC3H15 (BioGRID) [PMID 35271311]; ZC3H18 (BioGRID) [PMID 29298432]; ZC3H7A (BioGRID) [PMID 30995489]; ZCCHC3 (IntAct/BioGRID) [PMID 26186194, 28514442, 33961781]; ZNF598 (BioGRID) [PMID 28685749, 35271311]; ZNF622 (BioGRID) [PMID 35271311]; ZNF746 (BioGRID) [PMID 25315684]; ZRANB1 (BioGRID) [PMID 35944360]; ZSCAN12 (IntAct/BioGRID) [PMID 32296183].
RACK1 is in a complex with ABCB1 (CORUM) [PMID 27754360]; ANXA2 (CORUM) [PMID 27754360]; FAU (IntAct) [PMID 14681455, 25901680, 30075139]; FERMT3 (CORUM) [PMID 22334666]; GNG2 (CORUM) [PMID 7782277]; ITGB1 (CORUM) [PMID 9442085]; ITGB2 (CORUM) [PMID 9442085]; RAF1 (CORUM) [PMID 7782277]; RNA18S5 (IntAct) [PMID 14681455, 25901680, 30075139]; RPS10 (IntAct) [PMID 14681455, 25901680, 30075139]; RPS11 (IntAct) [PMID 14681455, 25901680, 30075139]; RPS12 (IntAct) [PMID 14681455, 25901680, 30075139]; RPS13 (IntAct) [PMID 14681455, 25901680, 30075139]; RPS14 (IntAct) [PMID 14681455, 25901680, 30075139]; RPS15 (IntAct) [PMID 14681455, 25901680, 30075139]; RPS15A (IntAct) [PMID 14681455, 25901680, 30075139]; RPS16 (IntAct) [PMID 14681455, 25901680, 30075139]; RPS17 (IntAct) [PMID 14681455, 25901680, 30075139]; RPS18 (IntAct) [PMID 14681455, 25901680, 30075139]; RPS19 (IntAct) [PMID 14681455, 25901680, 30075139]; RPS2 (IntAct) [PMID 14681455, 25901680, 30075139]; RPS20 (IntAct) [PMID 14681455, 25901680, 30075139]; RPS21 (IntAct) [PMID 14681455, 25901680, 30075139]; RPS23 (IntAct) [PMID 14681455, 25901680, 30075139]; RPS24 (IntAct) [PMID 14681455, 25901680, 30075139].
RACK1 is in a complex with RPS25 (IntAct) [PMID 14681455, 25901680, 30075139]; RPS26 (IntAct) [PMID 14681455, 25901680, 30075139]; RPS27A (IntAct) [PMID 14681455, 25901680, 30075139]; RPS28 (IntAct) [PMID 14681455, 25901680, 30075139]; RPS29 (IntAct) [PMID 14681455, 25901680, 30075139]; RPS3 (IntAct) [PMID 14681455, 25901680, 30075139]; RPS3A (IntAct) [PMID 14681455, 25901680, 30075139]; RPS5 (IntAct) [PMID 14681455, 25901680, 30075139]; RPS6 (IntAct) [PMID 14681455, 25901680, 30075139]; RPS7 (IntAct) [PMID 14681455, 25901680, 30075139]; RPS8 (IntAct) [PMID 14681455, 25901680, 30075139]; RPS9 (IntAct) [PMID 14681455, 25901680, 30075139]; RPSA (IntAct) [PMID 14681455, 25901680, 30075139]; SRC (CORUM) [PMID 27754360].